# 'de novo' L-methionine biosynthetic process

Organism: Mus musculus
Source: Gene Ontology annotations
Aspect: biological process
Evidence codes: ISO sequence orthology

The chemical reactions and pathways resulting in the formation of L-methionine, the L-enantiomer of (2S)-2-amino-4-(methylsulfanyl)butanoic acid, from simpler components such as L-aspartate or L-homoserine. This process occurs in plants, bacteria, archae and fungi.

Genes annotated directly (1):
- Bhmt (betaine-homocysteine methyltransferase): involved in, ISO

Identifier: GO:0071266
Synonyms: 'de novo' L-methionine anabolism; 'de novo' L-methionine biosynthesis; 'de novo' L-methionine formation; 'de novo' L-methionine synthesis
Parent terms: is a L-methionine biosynthetic process
